Transcription factor: ZNF287 (zinc finger protein 287)
Species: Homo sapiens
Database: ChEA3 tissue library, breast
Content: genes co-expressed with the factor in samples of this tissue

Co-expressed genes (300):
SMG8, ALKBH1, NRAS, UBFD1, ZFP1, RPE, HEATR6, DPM1, GOLGA5, NUDT12, TBK1, HMGN1, USP32, RNF139, COIL, SETD3, THOC7, APPBP2, INTS14, PRMT6, ZNF572, PSMD6, INTS2, VIPAS39, TAF7,
TMED10, ZNF627, TRIM37, NHLRC1, NELFCD, TUBD1, ZBTB6, GSKIP, RPS6KB1, KLHL12, RP11-73M18.2, ZNF410, RAD54B, LYSET, CLTC, C6orf120, SMARCD2, DHX40, HARS2, BCAS2, FTSJ3, KRT18, KAT14, PRELID3B, MB21D2,
AGGF1, TDRKH, MAIP1, SCAMP1, CAND1, RRN3, ORC5, GLE1, DARS2, TACO1, NBN, CEP15, OTUD6B, ATXN7L3B, HENMT1, PRPSAP2, TOP2B, MRPL9, NOL11, PCCB, SKA2, SLC35A1, C9orf43, GYG1, EXD2,
CBX1, MTFR1, KANSL2, ZBTB9, TRUB1, ATMIN, BOD1, ATPSCKMT, NIF3L1, PSMD4, TLK2, KDM5B, NCOA3, AAGAB, CCDC47, DCLRE1B, PPM1D, BOLA1, ZNF625-ZNF20, DOLPP1, AP4E1, SRP54, ZDHHC20, RPL30, TAF11,
HLTF, LMNB1, ARMC1, DPY19L4, SNX4, ERI2, TRIQK, SIKE1, CDC23, PSMA4, EIF3E, APH1A, RP11-27I1.4, PCDHAC2, DCAF13, BAG5, C3orf38, GTF2E1, CNOT11, THUMPD3, SKIC8, JPT2, ZNF217, RAD23B, B3GALNT1,
PSMD12, HMGN2, ZSWIM3, SLC9A2, PCDHA11, SCD, GDI2, BRIP1, ZNF174, FAF2, DHX9, BBS10, CRNKL1, GEMIN5, CPNE3, RMND1, GFM2, MED13, CSDE1, RNGTT, CERS2, KRT8, RMI2, STYX, DNAAF2,
ALG10, SRSF1, MREG, TATDN1, EEIG2, ZFP62, UNG, RMDN1, BEND3P1, RBAK, MTMR4, ANKRD18EP, EIF4B, TCTN3, ZSCAN32, UBE4A, PTGES3, GPHRB, CDK4, SOCS4, AP1G1, RIDA, INTS8, PIK3R4, OXSM,
BTF3L4P2, MIER3, ATF1, ZBED8, RACGAP1, LEO1, GPR27, LSM14B, AREL1, PEX7, ASB7, VTI1B, IDE, EIF2S1, GID8, TSPYL1, VN1R42P, ZNF12, MMADHC, CH507-9B2.3, PRIM1, ERH, GZF1, METTL18, CCDC117,
RP11-423H2.1, SRSF9, GNPNAT1, AIFM1, C1GALT1C1, SLC25A15, EPB41L5, DOLK, NMD3, VIRMA, GNA13, PFN2, SQLE, TSFM, RBM45, POLR3F, NCBP1, PARG, VBP1, ZBTB33, PSMB4, GCSHP5, PLEKHF2, GTF3C4, SNX2,
STX6, PIERCE1, PRKAR1A, AHSA1, PSMD10, SEMA3C, PSMB5, UBR7, XRCC5, MKS1, SPTSSB, EFL1, PRORP, RP11-73B2.6, VPS45, MRPL15, ZFP90, THAP10, RPL7A, MBLAC2, SNX14, PSMC2, NSMCE2, ARPP19, TWF1,
LMBR1, HIPK1, CSTF1, TMEM184C, PPP1CA, PPP1R3D, NCBP2, HNRNPH2, DSCAM, MAP10, SLC39A9, NHP2, TMEM106C, ZNF510, BZW2, FANCI, TYW2, PFDN4, TDG, SUMO3, CCDC87, ESD, ZBTB2, HNRNPF, ANXA9,
ATP23, IL17D, ISOC1, RNF2P1, RAD51C, RAN, SLC25A24, LRRC37A16P, SUPT16H, AP1S1, RBM27, SPOPL, VAPB, FAM220A, DDX6, PSMA6, MRPL19, FAM120AOS, ZNF845, SMIM15, FYTTD1, DCPH1, HECTD1, HMCES, CCNT1
